Culler-Jones syndrome
Mus musculus, Alliance of Genome Resources disease annotations

A syndrome that is characterized by hypopituitarism (mainly growth hormone deficiency), and/or postaxial polydactyly and has material basis in autosomal dominant heterozygous mutation in the GLI2 gene on chromosome 2q14. Midline facial defects and developmental delay can also be seen. The condition shows incomplete penetrance and high variable expressivity.

Identifier: DOID:0080328
Synonyms: CJS; Pallister-Hall syndrome 2; PHS2; POSTAXIAL POLYDACTYLY-ANTERIOR PITUITARY ANOMALIES-FACIAL DYSMORPHISM SYNDROME
Parent terms: is a autosomal dominant disease; is a polydactyly; is a Pallister-Hall syndrome; is a hypopituitarism
Evidence codes: IEA electronic annotation

Associated genes (1):
- Gli2 (GLI-Kruppel family member GLI2): implicated via orthology, IEA based on GLI2 (Hsa)
